Organism: Homo sapiens
Source: Enrichr library DGIdb Drug Targets 2024
Set type: protein targets of a drug or compound
Resource: https://dgidb.org/

Genes (10):
- ATP2B1 (ATPase plasma membrane Ca2+ transporting 1)
- ATP2B2 (ATPase plasma membrane Ca2+ transporting 2)
- TRPM8 (transient receptor potential cation channel subfamily M member 8)
- ATP5BL2
- TRPV4 (transient receptor potential cation channel subfamily V member 4)
- ATP4A (ATPase H+/K+ transporting subunit alpha)
- PKD2L1 (polycystin 2 like 1, transient receptor potential cation channel)
- ATP2A2 (ATPase sarcoplasmic/endoplasmic reticulum Ca2+ transporting 2)
- TRPV6 (transient receptor potential cation channel subfamily V member 6)
- ATP2A3 (ATPase sarcoplasmic/endoplasmic reticulum Ca2+ transporting 3)

Set: IUPHAR.LIGAND:2434
